# amyloid-beta clearance by cellular catabolic process

Organism: Canis lupus familiaris
Source: Gene Ontology annotations
Aspect: biological process
Evidence codes: IBA biological aspect of ancestor; IEA electronic annotation

The process in which amyloid-beta is removed from extracellular brain regions by cell surface receptor-mediated endocytosis, followed by intracellular degradation.

Genes annotated directly (5):
- LRP1 (LDL receptor related protein 1): involved in, IBA; IEA
- LRP6 (LDL receptor related protein 6): involved in, IBA
- CD36 (CD36 molecule): involved in, IBA; IEA
- TREM2 (triggering receptor expressed on myeloid cells 2): involved in, IEA
- LRP4 (LDL receptor related protein 4): involved in, IEA

Identifier: GO:0150094
Parent terms: is a catabolic process; is a amyloid-beta metabolic process; is a amyloid-beta clearance
